Organism: Macaca mulatta
Source: Gene Ontology annotations
Aspect: biological process
Evidence codes: IEA electronic annotation

Genes annotated directly: involved in, IEA (4):
- C5AR2 (complement C5a receptor 2)
- IL17F (interleukin 17F)
- PTPRC (protein tyrosine phosphatase receptor type C)
- CRP (C-reactive protein)

Further genes annotated to more specific terms (63):
ADIPOQ AFAP1L2 ANXA1 ANXA4 APOA2 ARRB1 BCL10 BCL3 BPI CACTIN CD14 CD2 CD244 CD33 CD58 CD74 CHI3L1 CLEC7A DDIT3 DUOX1 ELANE F2R F2RL1 FADD FFAR2
GDF2 HYAL2 IL17D IL1B IL6 KLF4 LBP LEP LOC712405 LOC720054 MAPKBP1 MAVS MYD88 NLRP10 NOD1 NOD2 NOS2 PRG3 PRKD2 PTPN22 PYCARD RAB1A RIGI RIPK1 SERPINE1
SSC5D STAT3 SYK TIRAP TLR1 TLR2 TLR4 TLR6 TLR7 TLR8 TLR9 TNF WNT5A

GO term: regulation of interleukin-8 production
Any process that modulates the frequency, rate, or extent of interleukin-8 production.
Identifier: GO:0032677
Synonyms: regulation of IL-8 production
Parent terms: is a regulation of cytokine production
Regulates: regulates interleukin-8 production
Child terms with annotated genes: negative regulation of interleukin-8 production (13); positive regulation of interleukin-8 production (51)
